# STK38L IDG kinase ARCHS4 coexpression

Organism: Homo sapiens
Source: Enrichr library ARCHS4 IDG Coexp
Set type: genes whose expression correlates most with the named gene across public RNA-seq samples
Resource: http://amp.pharm.mssm.edu/archs4

Genes (299):
AC013264.1, AC013444.1, AC096775.2, ACTA2, ACTR2, ACTR3, ADAM17, ADAM9, ADPRH, ADSS2, AGFG1, AGPAT5, AGTPBP1, AHR, AICDA, AKAP13, ANKRD33B, ARFGAP3, ARL5B, ATAD2B, ATP11B, ATP13A3, ATP2B1, ATXN1, AZIN1,
B3GALNT1P1, B3GNT2, BACH1, BCAT1, BTAF1, BTLA, BTN2A2, BTN2A3P, CALD1, CCL7, CCN2, CCR1, CD22, CD24, CD300C, CD300E, CD300LB, CD48, CD58, CD80, CD83, CD93, CDCA4P1, CDKN2B, CDR2,
CDV3, CDYL, CHD1, CHSY1, CHUK, CLEC17A, CLEC7A, CLIC4, CMTM6, CR2, CRYBG1, CSGALNACT2, CTD-2353N24.1, CTNNB1, CTSS, DCP2, DCUN1D1, DDX3X, DDX60L, DENND5A, DOCK2, DUSP2, DUSP6, DYRK1A, EDEM1,
EEF1B2P5, EHD4, EIF2AK2, EIF2AK3, ENTPD1, ENTPD7, ERBIN, ESRP1, ETF1, FAR1, FCER2, FEM1C, FERMT2, FNBP1, FNDC3B, FTLP14, G3BP1, GALNT1, GCA, GCSAM, GDI2, GLIPR1, GNA13, GOLGA2P8, GPCPD1,
GPR132, GPR15, GPR55, GTF2A1, HAPSTR1, HBEGF, HIC1, HIF1A, HIVEP1, HLA-DRA, HPSE, IDE, IFNGR1, IKZF2, IL21R, IL36R, IL6R, IPMK, IQGAP1, IRF4, ITGA11, ITGAV, ITPKC, ITPR2, JAK2,
JARID2, JMJD1C, KBTBD8, KCTD20, KDM7A, KRAS, L1TD1, LCP1, LHFPL2, LIPN, LONRF1, LRRC37A15P, LY75, LYN, LYZ, MALT1, MAP3K2, MAP3K5, MAP3K8, MAPK6, MARCHF7, MBD2, MBOAT1, MCL1, MCOLN2,
MED23, MFN1, MOB1A, MSC, MSL3, MTHFD2, MYO1E, MYO1G, NAA50, NAMPTP1, NAP1L4P1, NCF2, NEK6, NEK7, NFKB1, NIBAN1, NOD2, NOTCH2, NPM1P52, NR3C1, NRAS, NRIP3, NUCLEOLIN, NUFIP2, NUS1,
OLR1, OTULIN, P2RY10, PALLD, PELI1, PHF3, PI4K2B, PIK3CA, PLEK, PLLP, PNP, POLR2B, POSTN, PPIF, PPM1B, PPP1R2P6, PPP4R2, PPP4R3A, PSME4, PTK2B, PURB, RAB30, RAB8B, RABGEF1, RANBP2,
RASGEF1B, RASSF3, RBM12, RBM12B, RESF1, RFTN1, RIC1, RLIM, RNF19A, RNF6, RP1-319M7.2, RP11-206F17.2, RP11-272L13.4, RP11-407P15.1, RP11-470B22.1, RP11-697E2.9, RP2, RP5-1059H15.1, RPL26P3, RPL9P30, RYK, SCAF11, SEC24A, SEMA7A, SETX,
SF3B1, SGMS1, SHOC2, SINHCAF, SIPA1L1, SKIL, SLC15A4, SLC38A1, SLC38A2, SLC7A11, SLMAP, SMARCA5, SNX25, SOCS4, SP3, SPCS3, SPOPL, SPTY2D1, SRGN, STARD4, STAT1, STK26, STRN, STYX, SWAP70,
TACC1, TAGLN, TANK, TARS1, TET2, TIFA, TLR1, TLR10, TLR2, TLR4, TLR6, TLR7, TM9SF3, TMED5, TMEM165, TMEM39A, TMX1, TNFRSF10B, TNFRSF13B, TNFRSF8, TNKS2, TNPO1, TPM4, TRAF1, TREM1,
TUT7, UBR5, UBXN7, UHMK1, VCAN, VCL, WAPL, WASHC4, WDFY1, WDR1, WDR43, ZBTB1, ZBTB38, ZBTB43, ZC3H12C, ZDHHC20, ZNF207, ZNF267, ZNF318, ZNF415P1, ZNF469, ZNF761, ZNF770, ZNF800
